# Y-linked deafness 2

Organism: Rattus norvegicus
Source: Alliance of Genome Resources disease annotations
Evidence codes: IEA electronic annotation

A Y-linked deafness characterized by male-limited bilateral progressive sensorineural hearing loss of variable severity, with onset in the third to fifth decades of life that has material basis in mutation in the TBL1Y gene on chromosome Yp11.2.

Associated genes (1):
- Tbl1x (transducin (beta)-like 1 X-linked): implicated via orthology, IEA based on TBL1Y (Hsa)

Identifier: DOID:0111758
Synonyms: DFNY2; TBL1Y-RELATED CONDITION
Parent terms: is a Y-linked deafness
